bird fancier's lung
Mus musculus, Rat Genome Database disease ontology annotations

An extrinsic allergic alveolitis which is caused by inhalation of antigens from avian excreta. The disease has symptom abrupt onset of dyspnea, has symptom cough, has symptom malaise, and has symptom fever, after exposure to antigen.

Identifier: DOID:13891
Synonyms: avian hypersensitivity pneumonitides; Avian Hypersensitivity Pneumonitis; bird breeder's lung; Bird Fancier's Lungs; Bird Fancier Lung; Bird Fanciers Lung
Parent terms: is a extrinsic allergic alveolitis; is a Occupational Diseases
Evidence codes: IEP expression pattern; ISO sequence orthology

Genes annotated directly (5):
- Il10 (interleukin 10): IEP PMID:31830693
- Il13 (interleukin 13): IEP PMID:31830693
- Il17f (interleukin 17F): IEP PMID:31830693
- Il5 (interleukin 5): IEP PMID:31830693
- Muc1 (mucin 1, transmembrane): ISO PMID:15881280
